Disease: congenital secretory sodium diarrhea 3
Species: Rattus norvegicus
Database: Rat Genome Database disease ontology annotations
Description: A secretory diarrhea that has material basis in homozygous or compound heterozygous mutation in the SPINT2 gene on chromosome 19q13.
Identifier: DOID:0060781
Synonyms: congenital secretory sodium diarrhea 3, syndromic; congenital secretory sodium diarrhea 3, with or without other congenital anomalies; congenital secretory sodium diarrhoea 3; congenital secretory sodium diarrhoea 3 syndromic; congenital secretory sodium diarrhoea 3 with or without other congenital anomalies; congenital sodium diarrhea
Parent terms: is a secretory diarrhea; is a autosomal recessive disease; is a congenital diarrhea; is a inherited metabolic disorder; is a Multiple Abnormalities
Evidence codes: ISO sequence orthology

Genes annotated directly (1):
- Spint2 (serine peptidase inhibitor, Kunitz type, 2): ISO from CTD; ISO from OMIM; ISO from ClinVar PMID:17576681
